Set: intermediate stratum of SePal
Species: Mus musculus (genes given as human orthologs)
Database: Harmonizome dataset Allen Brain Atlas Adult Mouse Brain Tissue Gene Expression Profiles
Set type: tissue
Association: gene-tissue associations by differential expression of gene across tissues
Measurement: gene expression by in situ hybridization

High expression (657):
HYAL2, C5AR2, COL6A1, MCCC2, SRSF7, PDYN, CFAP70, ATP5MF-PTCD1, AKAP1, OR1I1, GABRG3, GPR149, TRIM59, KLHL7, POU3F4, SERPINA9, MCHR1, PLAA, PTPN5, GRM7, SERTAD4, UPB1, DZIP1L, ZNF595, GPANK1,
KCNQ5, KLHL29, OPRK1, CHUK, SPTBN4, CA11, DRD3, GUCY1A1, PHKA1, SERPINB2, FNDC11, WFS1, GRM3, RGS9BP, ROBO1, GNAL, NETO1, TOX4, PRKD1, GNB4, ADAM12, TIFA, TBXA2R, STARD5, CA1,
H2AZ2, CACNA2D3, TMTC2, WNT16, GPR6, FLRT3, CD79B, RPS6KA4, SYTL5, SAMD12, PPP1R2, ATP7B, PENK, ITGB1BP1, TRERF1, RMDN1, RNASEL, DLX6, NR2C1, LOC646862, EFHC2, REM2, OR5A1, FHIP2B, ZBTB20,
CHMP1B, PPP1R1B, TRAIP, MBIP, ZFYVE21, MED16, RBM28, SH2D5, PHC1, SHKBP1, SOX8, CRISP2, RXRG, WFDC9, INTS10, TRIP6, SNX25, METTL9, IFT74, SLC39A2, KCNA5, SLC26A3, PCDHB12, TENT2, ADORA2A,
CHRNA2, ST8SIA3, EED, CNTNAP2, GPR83, GADL1, SF3B1, PDE10A, FKBP1A, KRT15, FAM114A2, CDHR3, PIWIL2, RNPEP, SLMAP, MAP2K1, TOMM70, DRD1, DBR1, FGF6, GRK1, CHRM4, EVPL, GPRIN3, ADCY5,
PGPEP1L, HNRNPC, SLC35D3, WNT2, RPS6KA5, RGS2, MAN2B1, KAZN, FOXM1, BCL11B, PCDHGA10, DPY19L3, DGUOK, ERLIN1, DDX5, LPCAT1, CPSF3, ZNF839, CALN1, TARBP2, SESN3, RGS9, ITPRIP, CARTPT, ALDH1B1,
GTF3C1, RAB40B, JPH4, GPR88, RIC8B, E2F5, CACTIN, MYT1L, CYP3A7, TEDC1, SCMH1, ZSWIM6, CRYBG3, PIERCE2, TAAR5, TMOD3, CSMD3, TBC1D16, BBS10, TAC1, ELMOD1, DCAF13, RARB, PLCL2, SMPD3,
GRID1, WDR17, PSAPL1, TXNDC16, ARPC1A, GUCY1B1, SRD5A2, SGCZ, NFATC3, CCNA2, MCM3AP, CHMP2A, RBPJL, MAN1A1, POLR3B, UNC79, CARHSP1, LZTS3, WDCP, TACR1, DCX, ADISSP, SLC4A3, ALG10, TJAP1,
CLEC4D, DRD2, TAAR9, GAD2, CPB1, KDM5A, TCERG1L, PRRC2C, ZC3H11A, MOB1A, KCNJ2, TRANK1, ATXN1, KCNA4, FLT3LG, XRN2, TESC, LSG1, TMEM88, HNRNPH1, MMP7, SPATA13, TATDN3, STK26, TMEM131L,
SLC30A2, CLIP4, MAP6D1, MB, DRD5, CYB561D1, LHX6, IVNS1ABP, ZBTB14, FAR1, TMED1, ADAMTS18, CCDC6, NT5DC1, C1QA, PARD3, ARX, PNMA2, TMOD1, RGS20, AUNIP, RPS6KA2, ACTN1, GNG7, STRN,
TMTC4, DOCK10, POLD1, RAP2B, PIK3CG, KISS1R, CFTR, CCDC146, TRIQK, ZNF280C, HIRIP3, INCA1, MEIS2, SPOCK3, CACNA1E, PRKCH, PDPK1, RFC2, ACY1, APEX2, LHX9, MESP1, SMAD4, GLT6D1, DGAT2,
GAD1, LOC101929469, TIAL1, LPL, GPBP1L1, CHTF8, PCDHA9, RASD2, GPRASP3, NAA40, ZNRF1, U2SURP, CPNE5, TRMT61A, PRKAR2B, PIERCE1, CTC1, SMARCA1, MRTFA, TEX36, AGER, LRATD1, LRIF1, AEBP2, MARK2,
OR51F2, INF2, GTF2H3, TBC1D8, USP30, ARHGAP28, KCNIP2, CDC42EP3, PCDH8, STYXL2, HOXA10, NUP205, DHX40, HIF1A, FAAP20, RBM3, RBM12B, LMOD3, DDB2, ZNF250, CCDC187, NDRG4, STRIP2, C3orf70, SPAG11B,
RBM14, HSCB, USP50, AGBL2, ADGRB3, ABCG8, KBTBD11, HEXB, ELAPOR1, SBF2, SLC34A3, DLG2, SLC43A3, PPP1R9A, SACK1B, KHDRBS1, CD1D, QSOX2, OSBPL8, POU2F3, DGKB, OPN4, CYRIA, GAN, SPTBN1,
PITPNM2, TTC7A, YLPM1, LCA5, TMTC1, ANKRD45, SLC41A1, PTTG1IP, PCDHGA9, IPPK, LINGO3, METTL2A, USP12, NLRC5, SIM2, PTGES, CRABP1, AREL1, DICER1, SFI1, FAM110B, ACBD4, KLHL10, SFTPA1, CENPH,
FUBP3, KDM3A, RDH10, SYDE2, LRRC38, NRG2, INTS14, DUS4L, TROAP, KPNA7, HMGN1, NR2E1, ZEB1, PLA2G3, BRMS1, CXADR, C18ORF21, ZSWIM5, ARHGAP10, DPPA2, SH3RF2, NEU3, TRIM6, PCDHA4, SNTG2,
SIGIRR, RCVRN, ARHGEF7, CNIH4, CIRSR, POU3F2, PDE1C, SHISA7, NAT10, ADD2, DDX17, C1QC, ARHGEF9, GRIA1, MORN1, BAZ1A, HOXC8, ISG20, CNTROB, NPAS2, WDR4, TTC8, CXCR4, ZC3H12D, ADCK1,
NRAP, CBR3, ALCAM, DDX52, SPG21, TCF3, PCCA, HTR1B, CEP89, TRHR, FILIP1, BCR, SPRED3, ZBED3, SPINDOC, SOCS3, DOCK2, USP37, MBNL2, TENM4, CDO1, BEND7, EPHX2, ZAN, TCF21,
OR4M1, MN1, TOP2A, PDS5B, DOK3, RIPOR2, GTSF1L, MID2, IRF4, CNTNAP3, KLHL5, ALOX15, ABL2, ZNF513, SLC25A29, CRYZL1, LHFPL4, CRELD1, TSC2, ITM2C, SYNDIG1L, IL36B, LONRF3, SOWAHA, CA12,
TBC1D10C, SBK3, HNRNPDL, C16orf46, PCMTD2, HPCA, TCAF1, NTPCR, KHDRBS2, TIAM2, C1QTNF3, DGKH, DXO, SPATA2L, GPR19, OR10J5, NT5C1B, CCDC81, HMGB4, BANF2, CRYM, SLC30A5, LMLN, BRME1, MNX1,
H2BW2, STK10, TEAD4, HTR7, SMG5, SOX12, CHST15, RTL1, LYPD1, EXOSC5, DHX32, CD209, PSMC3IP, ZFAT, DPM1, ZBTB7C, FGF14, SERPINB9, NPHP1, HNRNPH3, CPLANE2, TNRC6B, MALT1, PDE7B, CDKL3,
OC90, NUP88, PKP4, RASGRP2, TWF1, FAM174C, TBX2, OR4C3, FAM76A, NFRKB, RUBCN, TMCO5A, MDGA2, LRRTM3, ADAMTS5, TRRAP, KMT5B, VWA5A, NUP93, PRIM1, BPIFA1, MYO3B, MEF2D, ARPC2, LRP6,
IST1, C11orf96, BCAP29, IFT70B, NPRL3, ZNF516, OR51A7, TLL2, RAB27B, HACL1, LSM10, NTRK1, SLF2, INSYN2A, PDZD8, CDK4, CASD1, SLC17A8, CBY1, TSTD2, PPP1R3C, CHST4, TRAT1, GRIN1, RXFP2,
SELENBP1, PBX3, DCT, TAS2R10, OTOF, RRAGD, GAL3ST2, NCAPG2, DCLK2, SLPI, HMGXB3, KCNK4, CNOT6L, PHLDA1, TPST1, EBNA1BP2, SLC22A1, CD53, ZFP64, CCNK, STRA6, PLEKHA5, OR1Q1, RBM12, ETS2,
ACTL6B, SEMA5B, MAGOHB, NHEJ1, ZBTB2, ATF7IP, FCHO1, FGD6, PEG10, ZNF512B, ITK, OR52I2, GLIPR1L2, NPY2R, AKAP8L, MAK, ELMO1, XPC, TMEM64, LRRC63, FNDC9, R3HDML, ACSF3, CHRNA10, SLC24A4,
TSC22D1, TFF3, IQCE, CEBPD, SPATA6, PPP1R26, MSL3, CDH8, KCNK2, INSRR, SNX7, INHA, SMIM5, CEP68, SRM, PPP3CA, CDK17, CCS, CROCC, PAPOLB, HNRNPL, PRKG1, SIPA1L1, ACTBL2, ANKAR,
GNGT1, CD300LG, SRCAP, TDRD7, SPOUT1, SH3GLB2, PPP2R2A

Low expression (548):
SACK1E, FRMPD1, LIG3, GALNT9, NOL10, MYBPC1, ITGA1, CPEB1, LSMEM1, ZIC3, KICS2, MAGEE2, DHX29, FAM228B, APBA1, ARAP1, MRPL52, CD3D, TAS1R2, CDH26, KDM4C, CIMIP4, MSANTD1, TBC1D1, TCAF2,
BCDIN3D, HES2, NMNAT1, CPXCR1, MAST1, MPDZ, SPA17, NRN1, TEKT5, TIGD5, GLI2, NEK3, RNF130, RUSC2, KRT27, TBC1D25, NOP10, HDAC1, MRPS34, MRPS18C, PRKAA1, POGLUT1, RAB11A, SPIN4, TSEN2,
ANGPT1, RECQL4, VPS13A, CKMT2, CPS1, PALM2AKAP2, MCM9, RNASEH1, C5AR1, PRSS58, MAPK13, AMPH, LAMP1, CLEC18B, TLR1, IHO1, FOXO4, FOXI1, OTOR, TMEM154, TTR, MRPL47, OR52L1, DOK4, CACYBP,
LMAN2, NMU, XPO4, COQ3, PDGFA, TLE6, SATB2, FMC1, PRR32, ARFIP1, TTLL7, CUBN, RBFA, SNAP91, FBXO16, RLIG1, TAMM41, ANKRD34C, INA, ACACA, STYK1, GABBR2, TNS1, PLA2G7, PRDX4,
FBXO27, GAS6, PPARG, DNAH7, RAB43, LIM2, MAPKAPK2, NPBWR1, CLK3, COX6B1, DDX56, NSDHL, YPEL4, STXBP1, PARD6A, FOXN2, DARS1, BEND6, YEATS4, DRG2, AIFM3, EML4, RTEL1, ZCCHC2, ATP13A2,
HTRA2, TLL1, PSMC3, UPP1, OAS3, PDE6C, SERPINA3, PEPD, CRISP1, ELP4, RAB38, NFIC, ZMAT2, MINPP1, ADORA1, ARL8A, NAF1, ALG1, SEPTIN3, GLYCTK, ERI1, LOC102723899, KLHDC2, HSH2D, NAA20,
USP51, GOLT1A, BMP5, MYO7A, SLC6A2, PNPLA3, EFR3B, USP18, SLC23A2, UBXN11, KLC2, DYNC1I1, SH3GL2, KIF1A, GTPBP3, OTOG, SH2B2, HECW1, DOK7, KIF13B, MEPE, MEDAG, TMEM150C, PSMD2, CSNK1D,
SRP54, FAAH, VGLL4, SPIRE1, FNDC4, ARMC3, EDEM3, ACKR4, GALE, ODF2, ILRUN, MRPS24, EFR3A, OLFM1, GPN1, RBIS, PHYH, SHOX2, MAP2K2, VPS36, CAMTA2, ANKUB1, MIPOL1, SYT13, TDP2,
MMAA, TYMP, RORA, SCFD2, TMEM216, CFAP299, TMEM71, CISD1, GZMK, DSTN, FBN1, PLCZ1, KLHL26, SLC2A6, USP44, GPATCH2, BMP2K, KLHDC7A, ZPLD1, CCDC191, PDIA3, TDRD9, ARL1, LAX1, LRRCC1,
ARL11, TAF12, SYNGR1, MARCHF1, CDK14, PARP10, IFNA4, FBXW8, CYB5R1, DNAJC6, VMP1, TTLL5, ASAH2, LIMK1, BLOC1S5, SOAT2, GAL3ST4, CDKN3, GLB1, FAM8A1, FOXR2, EPS15, C1orf115, PKLR, PIGG,
ADRA2A, SNRNP25, PDLIM4, TUBA3E, ZNF18, ZBTB4, ST3GAL6, NECTIN1, HILPDA, CNOT4, ETNK2, GSDMA, HEPH, DAPK3, KRTAP15-1, ATP7A, SPOPL, GNPTAB, DENND4C, CLEC16A, CTTN, CMTM3, NUDT5, LCAT, CYP4F2,
FBLN7, SRP19, OR2B11, SYP, ZYX, ATL3, URB2, KCNJ3, SRPRA, SCEL, ALDH7A1, PPP1R14D, KLB, CEP72, ZNF35, RAB10, SQLE, NRN1L, CBX8, IQUB, SOCS4, CHGB, SPNS2, VPS26C, VAMP1,
CCDC186, IFT81, PARP16, FADS3, CHP1, VSIG1, NPNT, STMN3, RAC3, RGS3, PSMC6, ING3, ARHGEF25, EPG5, MAGEB18, ICAM2, KANK2, CFAP276, ST3GAL3, KPNA1, LEPR, GPR84, LRRN4CL, AK8, WRAP53,
UBAP1, SYN1, AGAP3, RNF212, CSAD, OGDHL, CRACR2B, GNS, FSTL3, CDR2, SLURP1, MBLAC2, MROH9, HEMK1, ARAP2, POLR1C, SLC22A4, GON4L, ZNF665, INPP5E, APBB1, GNAS, MRRF, CRKL, TRAF2,
TOMM22, EDEM2, GFRAL, GIMAP6, HELB, MTFP1, AP3M1, LYNX1, CDA, CARMIL2, MID1, POLR3K, FASN, SLC30A3, MREG, SLC25A36, PPP2R1B, ATP4A, CCNG1, SLC38A12, GNG3, ZBTB6, MBD1, EPHB2, HMCN1,
FGF5, TMEM255B, HAX1, CRYGN, DHX37, HMBOX1, STRIP1, RALGAPA1, ANGEL1, C2CD2, STK39, MYF5, BMP6, MYOF, ZBTB10, SLC39A4, NAXE, SARM1, TMEM108, PDPN, DIPK1B, NUDT22, VSTM4, ARSA, LIFR,
GPRC6A, CBLIF, PUS7L, UNC119B, SCN1B, DCAF4, MTCH2, MFSD6, DOCK9, RNF217, MRPS2, ACADVL, FMO2, YEATS2, RPH3A, SULT6B1, GRM8, MPP4, UBA3, B4GALT6, CSRP3, ARHGAP9, SNCB, STAP2, VTI1A,
RELB, KRT8, STRBP, CYP2S1, PGS1, SLC25A20, DENND1C, DQX1, NDUFB8, RAB2B, CIITA, SLITRK1, SACK1H, SEPTIN7, FDXR, ERCC3, USP33, LDHD, ARHGAP35, DAB2, HAS3, IGFBP5, MRO, GNPDA1, AFAP1,
GBP4, PDIA4, FAM171A2, LGMN, DDX25, SYTL2, IFI35, ZFP37, OOSP2, ERP27, TPST2, ITM2B, TBC1D2B, IFNB1, OTOP1, UBASH3B, PRELP, FAM234A, LRWD1, HMGCLL1, ATMIN, PNPT1, CAD, GHSR, HK1,
BCL9, MTBP, CCDC68, P4HA2, CASP8, C10orf88, AHNAK2, FLNB, EXOG, ADH1C, PRR9, ASCC3, EPHA10, AARD, EIF4G3, CHRNA7, PARP14, TPT1, LAMC2, NUPR2, ALLC, TRAPPC6A, RWDD1, NCF1, RAD21,
GBF1, HECA, LOC100129361, DSN1, FBXO17, TELO2, ARHGEF28, CCDC136, SLC27A3, POLR2A, ID2, ADPRHL1, TRIM71, ARL8B, LTBP3, C16orf90, FNTB, NXPH4, MCEMP1, ZNF8, CARS1, NCOR2, MEF2B, HAUS3, ZNF567,
GPR160, MPI, CD70, CHEK2, CLASP1, ABCB8, CXCL3, CASKIN1, WARS1, SLC51B, LPO, USP8, UBXN1, NELFB, SCRN3, SRI, ELAVL1, TAP1, RNF41, IDE, STAG1, SLC2A2, BCAP31
